Organism: Homo sapiens
Source: ChEA3 tissue library, endocrine glands
Content: genes co-expressed with the factor in samples of this tissue

Co-expressed genes (300):
ZMYND11 ATP9A CDC50B PTPN21 CMTM4 MYO5B CBX7 NBR1 ZBTB4 TNRC18 RCAN2 ABCA3 CABIN1 ARHGEF5 MYH14 SLC44A1 RNF38 SETD3 ILDR1 SORT1 PPFIBP2 EIF4E3 CDH1 CDS1 C6orf89
INPP5J DLG3 PHF2 TMEM129 ZC3H7B SLIT3 AF186192.5 ENPP4 SH3BGRL2 FYCO1 CROT IFT140 MBTPS1 CTNND1 SACK1H SNX18 MYO1D MFSD6 CSRP1 MARF1 TXNDC11 ARHGEF12 ENPP5 SNX19 NFIC
RORC C11orf52 LRRC1 GPR107 SMARCA2 TOM1L2 TEF DTNB PTPRA SGPP2 RRBP1 RNF180 ZDHHC1 SHMT1 SNTA1 PIGO UBTF STIM1 SPTAN1 AFAP1L2 ANXA9 JADE2 ATP8A1 TMBIM1 FAM8A1
ARHGEF10L MAP7 CLIP1 TJP2 GRHL2 NPM2 ARHGEF35 PLEKHB1 SLC4A4 MAGI1 FHDC1 GALNT11 HOOK1 ERLIN2 RUSF1 TRAPPC9 TJP3 LIMCH1 ST14 RCBTB1 TRAK1 ATP8B1 TOM1L1 GRIK5 CASC3
KCNIP3 SPINT2 BCL2 PDCD6IP GTF2I NDFIP1 DDR1 SUN1 ZNF664 MBD2 SLC12A4 HERC3 SPRYD3 KIF13A GNA14 ACSS3 SATB1 ZDHHC2 IQGAP2 CPQ ESRP1 ADGRL1 PSD4 ODAD4 ARHGEF34P
TMEM125 KAT2B MEF2D METRNL MARK2 NEBL B3GNT9 ARHGEF16 C2CD5 RPS6KA2 FBXL3 AKAP1 SLC20A2 XBP1 ESRP2 ANOS1 TAPBPL FLNB SLC38A10 TDRD5 TBC1D1 EFCAB14 MITF GSE1 LARP1
ARHGAP44 PRUNE1 CELSR2 NUMA1 ERBB2 STAT3 LCA5 CHD3 RBL2 ST6GALNAC2 SIK3 TNK1 TG LPCAT2 IQCE RERE MLLT6 PAFAH1B1 PPP1R21 SAP30L TOP2B GGT7 PLXNB2 PPM1L AIF1L
DMRT3 RXRA CNDP2 ZNF204P DHX40 AHCYL2 CYP7B1 ZNF214 FAM151A LLGL2 MYO5C NR3C2 RTN3 RAB11FIP3 SOS1 RP5-1187M17.10 MEIS3P1 ERBB4 NUCB1 ZBTB42 JUP ASAH1 ZNF837 PPP1R26 FAM168A
ABTB3 CCNI CLDN7 OGDHL CYB561 TGOLN2 PJA2 ARHGAP35 SDC2 FAAH2 FAM13A MPP7 N4BP3 ITPR1 CMTR1 BCL2L2 LRP2 PKP3 FGFR2 MTCH1 AP1M2 ZMIZ1 HSD17B4 TBC1D5 ZFYVE9
AP3B1 ELMO3 RALGPS1 CHD4 DGCR2 CRB3 TMTC2 LRP11 HIRA ZDHHC23 PARD3B CPLANE2 RETREG2 NINL FSCN2 PRRG2 TSHR PRPF6 PI4KA CDC42BPB RPS6KA1 SMG6 PUM2 KAT8 CEP70
PIK3CB HHAT PALLD ATP5PBP5 AFF1 CD9 KCTD10 LBH ELAPOR2 MMP15 KDM3B TM9SF2 COBL LRP6 NT5C2 AFDN CREB3L2 TATDN2 EML1 HYOU1 KDM1B TEX261 GAA ZBTB22 KDM4B
BCR CGNL1 GTF3C1 GLIS3 KIF1C WWC1 HIP1R IFT54 OS9 NAP1L2 C1orf210 GLG1 PDE4A ABHD12 TCF20 KLF13 PCYOX1 IRF6 PATJ PRSS16 MORN1 PRDM16 TMC4 SBF1 CRY2

Transcription factor: CUX1 (cut like homeobox 1)
